# calcium:sodium antiporter activity

Organism: Caenorhabditis elegans
Source: Gene Ontology annotations
Aspect: molecular function
Evidence codes: IBA biological aspect of ancestor; IDA direct assay; IEA electronic annotation

Enables the transfer of a solute or solutes from one side of a membrane to the other according to the reaction: Ca2+(in) + Na+(out) = Ca2+(out) + Na+(in).

Genes annotated directly (3):
- ncx-3 (Calx-beta domain-containing protein): enables, IEA; IBA
- ncx-9 (Mitochondrial sodium/calcium exchanger protein): enables, IDA PMID:28196860; IBA
- ncx-2 (Calx-beta domain-containing protein;Sodium/calcium exchanger membrane region domain-containing protein): enables, IEA; IBA

Genes annotated directly: enables, IBA (4):
- ncx-10 (Sodium/calcium exchanger membrane region domain-containing protein)
- ncx-6 (Putative sodium/calcium exchanger 6)
- ncx-7 (Putative sodium/calcium exchanger 7)
- ncx-8 (Sodium/calcium exchanger membrane region domain-containing protein)

Further genes annotated to more specific terms (2):
- ncx-5 (Sodium/calcium exchanger membrane region domain-containing protein)
- ncx-4 (Sodium/calcium exchanger membrane region domain-containing protein)

Identifier: GO:0005432
Synonyms: sodium/calcium exchanger
Parent terms: is a sodium ion transmembrane transporter activity; is a calcium:monoatomic cation antiporter activity
Child terms with annotated genes: calcium, potassium:sodium antiporter activity (2)
